Organism: Arabidopsis thaliana
Source: Plant Cistrome DAP-seq (O'Malley et al. 2016)
Assay: DAP-seq on PCR-amplified, unmethylated leaf genomic DNA
Peaks: 4304
Target rule: peak summit from 1,000 bp upstream to 200 bp downstream of the gene start

Genes with a peak near their start (1631):
4CL3, AAC2, ABCB28, ABCB6, ABCE3, ABCF5, ABCG2, ABCG20, ABCG21, ABCG38, ABI1, ACA7, ACI1, ACR3, ACT11, ADG1, ADK1, ADS1, ADT2, AGF2, AGL30, AGL53, AGL61, AGL87, AGL97,
AGO1, AGP15, AGP17, AGP20, AIG2L, AIL6, ALDH3H1, ALDH3I1, ALE1, ALMT6, ALPHA-SNAP2, AMT1;1, AMY1, ANNAT7, AOC1, AOP1, APA1, APC6, APD1, APL, APO4, APTX, APX6, APY1, ARA12,
ARAC9, ARF11, ARF18, ARPC1A, ARR15, ASA1, ASA2, ASE2, ASY3, AT1G01225, AT1G01710, AT1G01830, AT1G01890, AT1G02305, AT1G02330, AT1G02380, AT1G02600, AT1G02810, AT1G03440, AT1G03710, AT1G04030, AT1G04171, AT1G04330, AT1G04380, AT1G04425,
AT1G04570, AT1G04680, AT1G04880, AT1G05170, AT1G05280, AT1G05660, AT1G05770, AT1G05780, AT1G05790, AT1G05960, AT1G06002, AT1G06270, AT1G06630, AT1G06925, AT1G06930, AT1G07080, AT1G07190, AT1G07473, AT1G07476, AT1G07750, AT1G08170, AT1G09590, AT1G09880, AT1G10090, AT1G10490,
AT1G11070, AT1G11340, AT1G11360, AT1G11915, AT1G11925, AT1G11970, AT1G12080, AT1G12244, AT1G12510, AT1G12660, AT1G12800, AT1G12805, AT1G13570, AT1G13605, AT1G13608, AT1G13780, AT1G14220, AT1G14250, AT1G14260, AT1G14270, AT1G14570, AT1G14590, AT1G15140, AT1G15150, AT1G15530,
AT1G15540, AT1G15630, AT1G16025, AT1G16040, AT1G16100, AT1G16170, AT1G16180, AT1G16510, AT1G16630, AT1G17510, AT1G18170, AT1G18550, AT1G18560, AT1G18610, AT1G18720, AT1G18760, AT1G18770, AT1G18773, AT1G18871, AT1G19110, AT1G19160, AT1G19170, AT1G19310, AT1G19370, AT1G19690,
AT1G19880, AT1G19900, AT1G20320, AT1G20530, AT1G20540, AT1G20823, AT1G20880, AT1G21326, AT1G22651, AT1G22730, AT1G23240, AT1G23350, AT1G23520, AT1G23530, AT1G23710, AT1G24360, AT1G25400, AT1G25460, AT1G26100, AT1G26160, AT1G26730, AT1G26790, AT1G26795, AT1G27040, AT1G27060,
AT1G29270, AT1G29430, AT1G29785, AT1G29790, AT1G30690, AT1G30814, AT1G31450, AT1G32415, AT1G32730, AT1G33850, AT1G33900, AT1G33910, AT1G34042, AT1G34110, AT1G34220, AT1G34630, AT1G35340, AT1G35510, AT1G36320, AT1G43000, AT1G44120, AT1G44542, AT1G44790, AT1G45248, AT1G45688,
AT1G47310, AT1G47570, AT1G49420, AT1G49560, AT1G49870, AT1G51035, AT1G51340, AT1G51370, AT1G52130, AT1G52750, AT1G52855, AT1G52860, AT1G52870, AT1G54020, AT1G54240, AT1G54820, AT1G54920, AT1G55550, AT1G55690, AT1G56145, AT1G56165, AT1G56385, AT1G58590, AT1G58602, AT1G60010,
AT1G61590, AT1G62030, AT1G62270, AT1G62350, AT1G62370, AT1G62420, AT1G62981, AT1G63220, AT1G63510, AT1G63520, AT1G64150, AT1G64260, AT1G64300, AT1G64360, AT1G64470, AT1G65920, AT1G66180, AT1G66610, AT1G66690, AT1G66940, AT1G67035, AT1G67310, AT1G67340, AT1G67530, AT1G67540,
AT1G67570, AT1G67820, AT1G67850, AT1G67890, AT1G68400, AT1G68490, AT1G68526, AT1G68552, AT1G68810, AT1G68872, AT1G68950, AT1G69350, AT1G69420, AT1G70000, AT1G70220, AT1G70505, AT1G70570, AT1G70720, AT1G70990, AT1G71490, AT1G71690, AT1G72130, AT1G72390, AT1G72600, AT1G73660,
AT1G74150, AT1G74205, AT1G74470, AT1G75140, AT1G76110, AT1G76290, AT1G76350, AT1G76370, AT1G76870, AT1G76880, AT1G76910, AT1G77100, AT1G77330, AT1G77580, AT1G78470, AT1G78520, AT1G78760, AT1G78850, AT1G78915, AT1G78930, AT1G79150, AT1G79510, AT1G79720, AT1G80360, AT1G80450,
AT1G80530, AT1G80540, AT1G80960, AT2G01010, AT2G01023, AT2G01410, AT2G01680, AT2G02023, AT2G03000, AT2G03250, AT2G03270, AT2G04300, AT2G05320, AT2G05330, AT2G07290, AT2G07687, AT2G08986, AT2G09970, AT2G09990, AT2G11778, AT2G13665, AT2G14045, AT2G14255, AT2G14378, AT2G14520,
AT2G14710, AT2G15240, AT2G15270, AT2G15440, AT2G16050, AT2G16270, AT2G16630, AT2G16790, AT2G16800, AT2G17010, AT2G17020, AT2G17030, AT2G17110, AT2G17140, AT2G17740, AT2G17960, AT2G18200, AT2G18560, AT2G18940, AT2G19420, AT2G19790, AT2G19850, AT2G20060, AT2G20110, AT2G20560,
AT2G20562, AT2G21930, AT2G21990, AT2G22270, AT2G22420, AT2G22650, AT2G22660, AT2G22942, AT2G23020, AT2G23060, AT2G23400, AT2G24310, AT2G24360, AT2G24580, AT2G24834, AT2G24970, AT2G25010, AT2G25310, AT2G25890, AT2G26050, AT2G26340, AT2G26380, AT2G27229, AT2G27430, AT2G27500,
AT2G28620, AT2G28680, AT2G30050, AT2G30830, AT2G30930, AT2G30985, AT2G31010, AT2G31018, AT2G31945, AT2G32340, AT2G32880, AT2G32885, AT2G32905, AT2G32910, AT2G33140, AT2G33490, AT2G33650, AT2G33705, AT2G34150, AT2G34186, AT2G34190, AT2G34820, AT2G35208, AT2G35215, AT2G35790,
AT2G36130, AT2G36480, AT2G36560, AT2G37110, AT2G37195, AT2G37600, AT2G37610, AT2G38450, AT2G38640, AT2G38870, AT2G39530, AT2G40450, AT2G40500, AT2G40520, AT2G41190, AT2G41200, AT2G41415, AT2G41480, AT2G42110, AT2G42150, AT2G42730, AT2G42750, AT2G42900, AT2G43240, AT2G43250,
AT2G43440, AT2G43460, AT2G43870, AT2G43871, AT2G43890, AT2G44280, AT2G44670, AT2G45290, AT2G45300, AT2G45434, AT2G45600, AT2G45620, AT2G45695, AT2G45720, AT2G45780, AT2G46600, AT2G47550, AT2G47640, AT2G47790, AT3G01010, AT3G01015, AT3G01030, AT3G01185, AT3G01230, AT3G01620,
AT3G01630, AT3G01860, AT3G02160, AT3G02420, AT3G02610, AT3G02640, AT3G02645, AT3G02840, AT3G03610, AT3G03680, AT3G03920, AT3G05130, AT3G05610, AT3G05670, AT3G05741, AT3G05746, AT3G05910, AT3G06220, AT3G06530, AT3G06630, AT3G06778, AT3G07250, AT3G07260, AT3G07320, AT3G07450,
AT3G07522, AT3G07620, AT3G07660, AT3G07670, AT3G08810, AT3G09080, AT3G09085, AT3G09120, AT3G09130, AT3G09320, AT3G09405, AT3G09980, AT3G10080, AT3G10090, AT3G10116, AT3G10120, AT3G10260, AT3G10310, AT3G10770, AT3G10780, AT3G10810, AT3G10970, AT3G10974, AT3G11100, AT3G11180,
AT3G11310, AT3G11320, AT3G11930, AT3G12100, AT3G12502, AT3G12870, AT3G12880, AT3G13226, AT3G13228, AT3G13277, AT3G13594, AT3G13930, AT3G13980, AT3G14430, AT3G14431, AT3G14600, AT3G14830, AT3G14960, AT3G15470, AT3G15548, AT3G15550, AT3G16310, AT3G16800, AT3G16880, AT3G17020,
AT3G17152, AT3G17340, AT3G17800, AT3G18230, AT3G18773, AT3G19370, AT3G19660, AT3G19663, AT3G19780, AT3G19850, AT3G20170, AT3G20260, AT3G20270, AT3G20885, AT3G20890, AT3G21300, AT3G21310, AT3G21620, AT3G21710, AT3G21755, AT3G21790, AT3G21910, AT3G22250, AT3G22421, AT3G22540,
AT3G23060, AT3G23245, AT3G23270, AT3G23360, AT3G23370, AT3G23910, AT3G24068, AT3G24070, AT3G24216, AT3G24230, AT3G24490, AT3G24535, AT3G24600, AT3G24840, AT3G24850, AT3G25600, AT3G25810, AT3G25870, AT3G25970, AT3G26445, AT3G26750, AT3G26910, AT3G27025, AT3G27090, AT3G27210,
AT3G27340, AT3G27570, AT3G27809, AT3G28216, AT3G28220, AT3G28280, AT3G28310, AT3G28450, AT3G28960, AT3G29036, AT3G29190, AT3G29195, AT3G29970, AT3G30320, AT3G30845, AT3G31430, AT3G32036, AT3G32896, AT3G32905, AT3G42148, AT3G42150, AT3G42725, AT3G43590, AT3G43833, AT3G44850,
AT3G45093, AT3G45638, AT3G45800, AT3G46070, AT3G46280, AT3G46410, AT3G46770, AT3G46990, AT3G47190, AT3G47410, AT3G48080, AT3G48140, AT3G48210, AT3G48425, AT3G48490, AT3G49820, AT3G50650, AT3G50651, AT3G50685, AT3G50730, AT3G50880, AT3G51070, AT3G51190, AT3G51440, AT3G51690,
AT3G51940, AT3G52030, AT3G52110, AT3G52260, AT3G52561, AT3G52700, AT3G52920, AT3G53080, AT3G53380, AT3G53390, AT3G53600, AT3G53930, AT3G54470, AT3G54750, AT3G55252, AT3G55390, AT3G55646, AT3G56750, AT3G57030, AT3G57710, AT3G57720, AT3G57840, AT3G57890, AT3G58110, AT3G58280,
AT3G58290, AT3G58440, AT3G58450, AT3G59052, AT3G59150, AT3G59470, AT3G60410, AT3G60490, AT3G61560, AT3G61723, AT3G61826, AT3G61827, AT3G61829, AT3G62000, AT3G62097, AT3G62120, AT3G62220, AT3G62850, AT3G62860, AT3G62988, AT3G62990, AT3G63040, AT4G00130, AT4G00700, AT4G00893,
AT4G00895, AT4G01090, AT4G01380, AT4G01810, AT4G01960, AT4G02110, AT4G02140, AT4G02800, AT4G02860, AT4G03010, AT4G03370, AT4G04404, AT4G05091, AT4G05240, AT4G05460, AT4G05475, AT4G08035, AT4G08140, AT4G08210, AT4G08460, AT4G09060, AT4G10060, AT4G10210, AT4G10480, AT4G10490,
AT4G10500, AT4G10790, AT4G10870, AT4G10955, AT4G12840, AT4G12850, AT4G13230, AT4G13370, AT4G13500, AT4G13690, AT4G13790, AT4G14370, AT4G14695, AT4G14900, AT4G14930, AT4G15000, AT4G15140, AT4G15242, AT4G15700, AT4G15940, AT4G16695, AT4G16765, AT4G18060, AT4G18070, AT4G18335,
AT4G18670, AT4G18900, AT4G19130, AT4G19140, AT4G19200, AT4G19250, AT4G19360, AT4G19580, AT4G19740, AT4G21660, AT4G21895, AT4G21950, AT4G22120, AT4G22240, AT4G22485, AT4G22770, AT4G22790, AT4G22820, AT4G22860, AT4G22960, AT4G23090, AT4G23500, AT4G23635, AT4G23680, AT4G23882,
AT4G24265, AT4G24790, AT4G25610, AT4G25707, AT4G26005, AT4G26010, AT4G26190, AT4G26310, AT4G26670, AT4G27240, AT4G27640, AT4G27875, AT4G27880, AT4G27900, AT4G28230, AT4G28370, AT4G28480, AT4G28564, AT4G28570, AT4G28780, AT4G29033, AT4G29035, AT4G29400, AT4G29440, AT4G29548,
AT4G29550, AT4G30090, AT4G30130, AT4G30240, AT4G30872, AT4G31830, AT4G31895, AT4G32820, AT4G33440, AT4G34090, AT4G34320, AT4G34480, AT4G34730, AT4G34750, AT4G34950, AT4G35410, AT4G35510, AT4G35725, AT4G35730, AT4G35750, AT4G36140, AT4G36150, AT4G36470, AT4G36520, AT4G36640,
AT4G36790, AT4G37022, AT4G37380, AT4G37445, AT4G37710, AT4G37880, AT4G38140, AT4G38200, AT4G38730, AT4G38932, AT4G38940, AT4G39060, AT4G39672, AT4G39753, AT4G39986, AT5G01030, AT5G01780, AT5G01860, AT5G02090, AT5G02720, AT5G02730, AT5G02740, AT5G03110, AT5G03330, AT5G03370,
AT5G04000, AT5G04160, AT5G04170, AT5G04350, AT5G04690, AT5G04830, AT5G05250, AT5G05350, AT5G05598, AT5G05600, AT5G05800, AT5G05820, AT5G05830, AT5G05985, AT5G06610, AT5G07260, AT5G07980, AT5G08230, AT5G08500, AT5G10290, AT5G10340, AT5G10580, AT5G11550, AT5G11880, AT5G11930,
AT5G12110, AT5G12280, AT5G13590, AT5G13600, AT5G14110, AT5G14450, AT5G14480, AT5G14720, AT5G14850, AT5G14860, AT5G15320, AT5G15610, AT5G16250, AT5G16360, AT5G16650, AT5G17570, AT5G17720, AT5G18030, AT5G18230, AT5G18245, AT5G18310, AT5G18550, AT5G18940, AT5G18990, AT5G19510,
AT5G19570, AT5G19880, AT5G20030, AT5G20225, AT5G21950, AT5G22070, AT5G22600, AT5G23027, AT5G23360, AT5G23550, AT5G23750, AT5G23900, AT5G23903, AT5G24080, AT5G24240, AT5G24390, AT5G24430, AT5G24460, AT5G24570, AT5G24810, AT5G24820, AT5G25230, AT5G25400, AT5G25475, AT5G25860,
AT5G26050, AT5G26060, AT5G26070, AT5G26090, AT5G26717, AT5G27290, AT5G27300, AT5G27370, AT5G27510, AT5G27550, AT5G27560, AT5G27950, AT5G28150, AT5G33406, AT5G34780, AT5G34829, AT5G35170, AT5G36240, AT5G36900, AT5G37010, AT5G37130, AT5G37380, AT5G37790, AT5G37840, AT5G38160,
AT5G38170, AT5G38270, AT5G38350, AT5G38400, AT5G38570, AT5G38610, AT5G38710, AT5G39000, AT5G39380, AT5G39450, AT5G39470, AT5G39520, AT5G40275, AT5G40470, AT5G40700, AT5G40710, AT5G41110, AT5G41350, AT5G41401, AT5G41490, AT5G41850, AT5G41860, AT5G41900, AT5G42200, AT5G42360,
AT5G42560, AT5G42570, AT5G42660, AT5G42760, AT5G43150, AT5G43260, AT5G43660, AT5G43830, AT5G44040, AT5G44050, AT5G44375, AT5G44574, AT5G44990, AT5G45350, AT5G45530, AT5G45573, AT5G45650, AT5G45690, AT5G45700, AT5G45973, AT5G46270, AT5G46680, AT5G46870, AT5G46874, AT5G47060,
AT5G47090, AT5G47440, AT5G48190, AT5G48460, AT5G48480, AT5G48655, AT5G48990, AT5G49015, AT5G49200, AT5G49210, AT5G49215, AT5G49380, AT5G49665, AT5G50100, AT5G50170, AT5G50335, AT5G50760, AT5G50880, AT5G50890, AT5G51180, AT5G51250, AT5G52150, AT5G52530, AT5G52540, AT5G52660,
AT5G52670, AT5G53100, AT5G53260, AT5G53270, AT5G53310, AT5G54067, AT5G54360, AT5G54400, AT5G54520, AT5G54540, AT5G54970, AT5G55220, AT5G55360, AT5G55410, AT5G55520, AT5G55660, AT5G55780, AT5G55893, AT5G56075, AT5G56120, AT5G56480, AT5G56865, AT5G57123, AT5G57480, AT5G57910,
AT5G59360, AT5G59700, AT5G60070, AT5G60580, AT5G60800, AT5G61180, AT5G61260, AT5G61470, AT5G61620, AT5G62370, AT5G62865, AT5G63170, AT5G63240, AT5G64380, AT5G64401, AT5G64730, AT5G64850, AT5G65340, AT5G65900, AT5G66050, AT5G66052, AT5G66550, AT5G66607, AT5G66650, AT5G66770,
AT5G66790, AT5G67488, AT5G67550, ATCS, ATCTH, ATE2F2, ATG2, ATHXK4, ATMAP4K ALPHA1, ATMDAR2, ATN, ATOZI1, ATSAC1B, ATSPO11-1, AUG4, AUR1, AUR2, AXL, B160, BAK1, BARS1, BAS1, BBX26, BCAT3, BCB,
BGAL11, BGAL3, BGAL8, BGLU15, BGLU29, BGLU3, BGLU42, bHLH071, BIK1, BOP2, BRX-LIKE3, BST1, BT4, BTI3, BZO2H1, CAB2, CAD5, CAM6, CAT6, CCD7, CDC20.1, CDC20.2, CDC27a, CDPK2, CDT1B,
CER9, CHIL, CHR11, CHR5, CHX23, CHX25, CHX9, CID5, CIPK13, CIPK15, CIPK23, CIPK25, CIPK26, CIPK9, CK1, CKB4, CLE10, CLV1, CML38, CML42, COBL2, CORI3, CP1, CP31B, CPK16,
CPK20, CPK4, CPL1, CPL5, CPT, CRD1, CRF10, CRK3, CRK32, CRLK1, CRT1a, CSLD5, CSTF64, CYCA1;2, CYCA2;1, CYCB2;3, CYCD5;1, CYP709B2, CYP711A1, CYP71A23, CYP71B10, CYP71B34, CYP72A9, CYP72C1, CYP76G1,
CYP77A9, CYP78A6, CYP78A9, CYP79B2, CYP81D4, CYP81D7, CYP81F3, CYP86A1, CYP86C3, CYP94D2, CYP96A15, DAF1, DAN1, DAR7, DAW1, DEG3, DELTA-OAT, DELTA-VPE, DET2, DGL, DGL1, DIR5, DML2, DMS11, DPBF2,
DPMS3, DRB2, DREB2C, DRP5A, DTX35, E12A11, E13L3, E2F1, E2F3, EB1B, EBP, EC1.5, ECT10, EDA32, EDA5, EGY1, EIF4A1, EIN2, EIR1, ELF4-L3, ELF7, ELF9, ELP1, EM1, EMB1080,
emb1644, EMB2786, EMB3006, EMB3012, EMB93, EMS1, ENODL10, ENODL12, ENODL14, ENODL15, ENODL22, ENODL3, ERCC1, ERD10, ERD14, ESP, ETG1, EXPA12, EXPA4, EXPB2, EXT6, FAD6, FAS2, FBS4, FH4,
FIE, FIP1, FIP2, FIS2, FLA3, G4, GA20OX3, GALT1, GAMT2, GAPC1, GAS41, GASA2, GATL10, GDCH, GDU5, GGH3, GGT2, GH9B8, GH9C3, GLN1.3, GLR1.1, GLR1.4, GLR5, GLTP1, GLTP3,
GLX1, GLX2-1, GolS3, GONST1, GPDHp, GPT2, GR1, GRF3, GRF4, GRP14, GSH1, GSK1, GSTF3, GSTU28, GT18, GTE7, GTE8, GulLO4, GYRB2, HAC5, HB-7, HB18, HB25, HBT, HD1,
HD2B, HD2C, HERK1, HEXO2, HIR1, HLS1, HMA3, HMG1, HPT1, HSA32, HSFA9, HSL2, HSP17.6II, HSPRO2, HTA2, HVA22G, HYR1, IAA6, ICE1, ICK5, ICR1, IDH2, IGPD, ILL6, IMK2,
INT2, iqd15, Iqd4, ISU2, JAL31, JLO, JMJ14, JMJ18, JP630, KCS13, KCS18, KRP6, KUOX1, KUP11, LBD18, LBD2, LBD42, LCB1, LCD, LCR61, LCR68, LCR69, LCR76, LDL2, LEC1,
LGT5, LHCB4.3, LPAT2, LPP4, LQY1, LSH2, LSM3B, LTL1, MAD2, MAF1, MAP1B, MAP70-2, MAPKKK17, MAPR4, MBD4, MBD5, MBP1, MBP2, MBR2, MCM4, MCT1, MEE9, MES16, MES17, MES5,
MGH3, MGL, MIF1, MIF3, Mik, MIM, MIPS1, MIPS2, MIR157b, MIR165b, MIR171c, MIR394a, MIR404, MIR827, MIR837, MIR839, MKK7, MKK8, MLO14, MLP328, MMD1, MOD1, MPK3, MPPalpha, MSS3,
MYB30, MYB51, MYB52, MYB6, MYB64, MYB77, MYB85, NAC102, NAKR2, NAKR3, NAP1;2, NAT7, NAT8, NET4A, NF-YA4, NF-YB6, NF-YC2, NHL2, NOI, NPG1, NPSN12, NRAMP5, NRPA2, NRT1.9, NRT2.7,
NSP5, NTL8, OPS, OPT8, ORP1A, OTP43, OTP80, PAB7, PAO3, PAO4, PAP17, PDCB4, PDCB5, PDF2.5, PDV1, PEP7, PER4, PERK12, PERK5, PEX19-2, PFA-DSP1, PFK7, PG2, PGSIP1, PGSIP7,
PHB3, PHO2, PHT4;1, PHT4;3, PHT4;6, PHYLLO, PID, PKR2, PKS2, PLDALPHA1, PLDGAMMA1, PLE, PLL4, PLP4, PMI15, PMM, PMP22, PnsB4, PP2-A11, PP2-A8, PP2A-2, PP2C74, PPa2, PPa5, PPI2,
pPLAIIIbeta, PR4, PROPEP6, PRR3, PRR5, PS1, PS2, PSS1, PSY1, PTB1, PTR1, PTR4, PTR5, PUB29, PUM18, PUR7, PUX4, PYD1, QUA3, QWRF6, RABE1b, RAC3, RALFL12, RALFL18, RBP1,
RCI2A, RCI3, RGF9, RGL1, RHA3B, RKD1, RKD3, RKL1, RLK902, RLP33, RLP44, RMA1, RNS1, RNS3, ROC1, ROPGEF2, ROPGEF3, ROPGEF6, RPA, RPB5E, RPK1, RPN1B, RPS2, RPS4, RR12,
RRS1, RST1, RTE1, RTFL22, RUS4, SAH7, SAUR21, SBE2.2, SBT4.13, SBTI1.1, SCAR4, SCL8, scpl26, SCRL19, SCRL26, SDG35, SEC14, SEN2, SFH3, SFP1, SGS3, SHM4, SIP4, SK12, SK5,
SKdZeta, SKIP4, SKIP5, SLG1, SLOMO, SLP2, SmD3, SMP2, SNL6, SOL1, SON1, SPH1, SPS1, SPS3F, SRF3, SRO2, SS2, SSE1, SSL4, SSN2, STI, SUC9, SULTR3;1, SUVH1, SUVH3,
SVL4, SWC2, SWEET14, SYP111, SYP61, SYTB, TBL22, TBL41, TCP3, TCX2, TES, TET11, TET12, TET3, TET4, TET7, TFL2, TGA1, THA1, TIC55-II, TIF3B1, TIFY10B, TIP5;1, TPX2, TRM12,
TRM18, TRM5, TRX5, TRZ1, TT10, TTA1, TTL2, TTL4, TUA6, TUB8, TYRDC, UBC10, UBC19, UBC22, UBC27, UBC31, UBC5, UBP11, UBQ10, UCN, UGE5, UGT71B1, UGT73B2, UGT84B1, ULT2,
UMAMIT21, UMAMIT44, UNE18, UNE7, UNE9, URE, UVI4-LIKE, VAP27-1, VEL1, VIM1, VLN2, VP2, VPS2.2, VSP2, VTE1, VTE5, WOX11, WOX13, WRI1, WRKY21, WSIP2, XND1, XPB2, XRI1, XTH11,
XTH26, XTH9, YKT61, YSL6, ZAR1, ZFHD1

Regulon: MYB118 binding targets
Family: MYB
Product: myb domain protein 118
GEO sample: GSM1925425
